Gene set: MDA-MB-175-VII
Species: Homo sapiens
Database: Harmonizome dataset Klijn et al., Nat. Biotechnol., 2015 Cell Line Gene Expression Profiles
Set type: cell line
Association: gene-cell line associations by differential expression of gene across cell lines
Measurement: gene expression by RNA-seq

High expression (1236):
NT5C2 PKD1L1 BAHD1 PRRT3 SECISBP2L SOX13 CRACR2B TRIM3 PLXNB1 SHISA5 SNRPGP15 TMEM184A PNPLA2 TMEM63A SGSM3 SCYL3 RMDN3 FAM110A PADI2 MMRN2 DOP1B HSPB1 PLXNB2 CANT1 ADIRF
MROH6 ADIRF-AS1 ZNF467 ARRB1 PLXND1 ADCY5 FHIP2B SCAMP4 DTX2 TSPAN12 LY6E ZBTB7A MIDN ELMO2 TBX6 TLE2 RUNDC1 EMP2 SEC16A PROM2 LRBA CACNA1C FASN NECTIN4 PACSIN3
NBEAL2 LAMB2 WWP1 NPDC1 DUSP4 IFITM10 MIA3 NOXA1 SLC4A8 RHPN1 LOC100506354 LOC100507373 MPHOSPH6 STK35 CGN CMYA5 ANO8 NME6 LRP5 TLE6 PPP1R37 PER2 MED22 TJP3 RUSC1
CAMSAP3 ADCY6 ADCY4 ABCC3 RAB15 PPP1R13B MUC1 AGAP11 SSH3 ZDHHC3 PTPA AP1G2 MYORG KAZALD1 ADGRL1 ZNF425 CPT1A RAB3D SLC9A8 NR2F6 PPDPF RTEL1 ARHGAP1 TGFB3 NFATC4
PIAS3 COMT C20orf144 UBOX5 RNF208 KCTD21-AS1 PRR5-ARHGAP8 RNF31 KCTD21 CTSD LOC148709 BCL3 TINCR KLHL20 TMEM79 NVL CALM1 LRRC14 SLC26A11 NR2F2 TTC9 CLMN TGFBR3L ADSS2 RIPOR3
KDM5B ZBTB42 CRNKL1 WASL CACNB3 WDR26 SRCIN1 TMEM205 PTPN3 NOTCH3 THEM6 GAPVD1 RALGAPB PPP1R3D MAPK15 GPCPD1 DAG1 RGL2 MIR4701 EPN3 MAPK11 GPATCH2 XBP1 CDC42BPA UBQLN4
USP21 IQCE FXYD3 MIR4761 CNNM4 KIF13B DOCK6 FAM174B ST6GALNAC2 NUMA1 ARFGEF3 ABCC11 GCHFR RAB25 ZSWIM8 DNAH10 CFAP45 ABCA7 FER1L4 LGALS8 ARRDC1 DYNC2I1 CAPS TNRC18 TRAPPC9
SLC25A1 MFAP3L ZNF398 SCUBE3 MIDEAS CERS2 TNK2-AS1 ZC2HC1A IGHMBP2 PLPPR2 FASTK PCNX3 ZFHX2 CCDC159 ZNF217 ARID4B PPP6R3 CACNA1I IQSEC1 PTK6 LGALS8-AS1 AP1B1 MANBA NANS ARHGEF11
POMT1 TNK2 LRRC24 SSPOP TP53I11 TSC22D3 MIR4695 ALG12 HID1 ZSWIM8-AS1 ANKRD13D CDC42SE1 SMG7 SLC44A2 ROGDI EMSY SMIM5 ESRP2 PRODH ALDH4A1 INPP5A CASK SLC25A44 ACP2 TEX22
TMEM121 SERHL2 SPTLC2 ZNF862 RHBDF1 LARP4B TMEM132A SUSD6 MBD6 NUDT4 RDH12 LRP10 CLDN4 ACTL10 HIP1R SDC1 PSMD5 EPS8L1 AKT1 KBTBD7 SEMA3F TOM1L1 DNAAF3 LINC00265 SCCPDH
PPFIA3 CUEDC1 EXOC8 TRIM11 SEPTIN9 ZFP36L1 CTDSP1 TRPM4 GRIN1 FAHD2CP PDXDC2P ST3GAL1 TMEM87A MFSD8 CERCAM SAMD10 PXMP4 CRAT TOR2A VIPR1 ZFYVE21 RELL2 LRATD2 GIPC1 PAK4
SACK1H SSPN ZNF385A MAVS VMO1 WWOX HPX SPINT1 CCDC6 VMAC SLC25A29 ARFIP2 TBC1D9 GALNT6 NAXD SLC16A14 PILRB LRP3 CREB3L4 RXRA FCGBP POGK ZNF839 MALAT1 RMND5B
NIPAL2 PWWP2B SLC9A7 ALDH6A1 EEIG1 ACBD3 LOC692247 FAM120C PCGF2 LMNTD2 CORO2A HACD3 FIRRM NR1H3 SAPCD2 BRD1 SCD PDZD2 SLC37A1 PELI3 ARF1 HSD17B1 PPP1R16A IRF2BP2 BCLAF3
AP3D1 GRTP1 LIPE TOB1 PSMG3-AS1 PRKCD EHMT1 DIP2A SYNE4 SCNN1A GPAA1 AKAP9 MCF2L DHTKD1 FCSK NPEPL1 POLR2M ZNF580 TMEM139 GATA3 TMC6 SREBF1 LRRC56 CRCP GFUS
LRRC8E PLEKHA6 BAMBI DTX2P1-UPK3BP1-PMS2P11 MICALL2 IARS2 SETD1B ODAD3 SUCO CBX6 CLBA1 SPIDR ZNF512B PSCA PAOX EGF ZER1 TMEM127 ENTPD5 LACTB ATN1 ADIPOR1 ZBTB7B ARHGAP39 ATP9A
HCN3 ARL8A CORO1B UCKL1-AS1 CLN3 CEP170B KMT2B IER5L CFAP206 CST3 ABCB9 CD46 CA5B GRHL1 NSUN5P1 NKPD1 SUOX C15orf62 RYBP SPIRE2 CYB561 MT-ND4L IDH2 SEC23B S100A16
COG2 KDM5C TNNT1 SUDS3 NUCKS1 ZFP41 HDAC11 ERMP1 WIZ SH3GLB2 RND1 SPEF1 JMJD4 MADD RABEP2 GORASP1 FBXW2 LRRC75B KIFC2 EP300 MPP7 LOC155060 ACOX2 PTPN23 ANKRD34A
LRFN3 LOC100130093 COL2A1 ABHD12 DDR1 PCED1A MIR3615 SLC66A3 SYNGR1 NAT1 UBOX5-AS1 TRAPPC14 SLC29A2 FAM234B SLX4IP SLC9A1 TMEM134 BBOF1 CA12 MTSS2 SPRY4 DNAJC17 MIR9-3HG ATP2C2 RSF1
PRSS8 DENND4B CABLES2 GBF1 PAXX NUDT16 ABHD11 PLEKHG6 SSBP4 ERGIC1 ADAMTS13 STX6 CSRP1 CAMK2N1 LOC100131373 RNF224 GPR160 HIF1AN ZBTB45 FBXL18 SP1 WNT4 ANGEL2 S100A1 YPEL3
C1orf35 DOLK RALGPS1 EEF1AKMT2 ZMYND11 GOLGA1 SLC45A3 MT-ND6 IGSF9 CC2D1A ASH1L ZWINT ZNF281 PBX1 C2CD2L TRPS1 TSTD1 ZFYVE19 PPP2R5A ZNF219 DLG5 GOLGA2 LRRC45 DBNDD1 LOC100130548
ARHGAP27 ALDH3B2 SLC34A3 ELL3 MAGIX KLHDC9 IPO9 SLC12A9 RAB3GAP2 MT-ND5 RAB1B AMZ1 CFAP126 SUFU CACNA1H PI4KAP1 PTK2 VDR CD82 TTC3 ZNF444 FKBP4 SLC51A MTMR3 RGS9BP
LRRC73 GRHL3 ACTR1B PTPRU ACSL3 TPCN2 DOLPP1 ZBTB41 VSIG10L INPP5E MIGA2 SAP30L LZTR1 RHOV ARPIN NUDT9 DENND6B NEIL1 SLC35A2 TMEM229B CCDC120 STPG3 KIAA1671 GLTP SMARCD2
CASTOR1 NECAB3 LPCAT3 TESMIN AZIN1 OTUD7B FLJ22184 DHRS2 KLHL22 SLC11A2 TMED10P1 STPG3-AS1 INE2 ETV3 SLC2A4RG PRRG2 SIPA1L2 RHOBTB2 APBA1 ALG1L1P SNAP47 UHMK1 ERBB2 INPP5J CACFD1
SFI1 CGNL1 TRIB3 CTTN DNAJC5 LINC01278 YY1AP1 CDK16 IQANK1 IRX5 REM2 ODR4 ANGEL1 SPTBN2 LMOD1 KLHDC2 TYW1 SERHL TMEM183A GPR107 MTMR11 LRCH4 USF1 PEX1 MIR4728
IFT140 ZNRF1 TLCD2 SULT2B1 RASD1 PRCC DUSP16 PCBD2 MIR4691 PIGQ TMEM184B ZC3H11A EDARADD CUTALP ZNF703 NECTIN2 ENTPD6 KIF5B STIMATE H2AJ ZNF687 RAPGEF3 AQP6 LIN7B SIDT1
KLHL25 PI4KA FMO5 ZNF623 CLPTM1 PRRC2B ADCK2 ABHD8 SCAMP5 RHOB MSL1 BRF1 P4HTM LOC100130157 STX16-NPEPL1 CARD14 CYP51A1-AS1 ATP6V0E2 ZNF692 GDPD5 GCC1 SLC46A3 LRSAM1 USP35 LOC100130547
TBC1D9B CABIN1 SLC39A1 STRN4 PPFIBP2 NOL4L RPS6KB2 TMEM260 ARFGEF1 CADPS2 TEAD3 C1orf56 CDS1 KREMEN2 FAM13B CAB39L SMG5 ZNF710 SCAP LOC100132731 KHNYN ATOSA C10orf143 SLC2A8 MIR555
SEMA4A RBM5-AS1 ESPN RBPMS PANK3 RAB26 PRR12 BAZ2A ANAPC2 CLN8 ZSCAN29 PIK3C2B RCOR3 ARPIN-AP3S2 GGA1 PEX11A ESRP1 DTX4 GRK2 ZNF555 PATZ1 HILPDA FOXH1 TBC1D20 RARRES1
ZNF777 WDR55 CRTC2 CREB3L1 TBC1D30 FHDC1 TSPAN13 TSKU ZNF704 SLC7A8 KNDC1 DDX17 CYP1B1 NDRG2 IQGAP1 MUC3B MRPL55 CHADL IL17RC DCPH1 HOMEZ FARP1 R3HDM4 TUBGCP6 DVL3
FAM193B PSD4 PLEKHH3 SEMA3C ATP6AP1 REEP5 LOC100652972 DND1 RABGAP1 SNX27 CSAD ARSD MAN2A2 DCAF5 CISD3 INTS3 GOLPH3L SMIM14 N4BP3 MARVELD3 WDR20 AAMDC SLC4A11 RECQL4 PRRC2C
PKP3 SLC2A11 GRID2IP NACC1 C9orf163 TRAK1 BCL6 ATP13A1 ANKRD9 RTEL1-TNFRSF6B GPD1L LSM14B GRINA MIR4653 IQGAP3 GYG2 SPRY1 XRRA1 DNAL4 CDH1 RPS15 BICRA NQO1 KIAA0513 SNX21
GSK3A ITGA10 GGPS1 CACNA2D2 STAM2 ENGASE ASB6 TM9SF3 ESS2 C2orf72 SSNA1 SNHG7 PHLDA2 CFAP157 HDAC10 PITPNM1 RHBDD2 DGCR2 IQSEC2 MIS18A EVPL MREG CFAP410 OSBPL5 ARF6
SLC26A6 CCDC125 TMBIM6 MTMR6 SNX13 TSLIG3C TNRC6C STARD10 TMEM254 ITPKC ZNF746 ACER2 MYO5C DUSP6 ZNF672 FAM151B INPP4B TMED3 BCAS4 PRR15L OAT LDHD SLC39A9 ANKRD23 TRAF4
EPS8L2 TM9SF4 FAM86HP MTCL2 ADCK1 GLUD1 LTB4R LTO1 ANKRD54 TAB1 LRRCC1 PDE4DIP GTF2I MYO1C ZKSCAN1 GMPPB SPATA2 HEXIM1 EPHB4 KLC2 GOLGA2P5 MORC2 SGSM2 CYSRT1 RAPGEFL1
KDM6A TCAF2 SCRIB LNX1 RALGAPA2 SLC27A4 CDH26 ARHGAP27P1 CYFIP1 PIP5K1C PICK1 IMPDH1 CIRBP-AS1 TRAPPC10 LOC100129034 PMS2P9 SREBF2 E2F8 HOOK2 SLC12A2 RARA PRUNE1 HEMK2 LOC100130172 CHKB
MISO1 ZNF496 MIR937 BCL2L2 POC1A TCAF1 PLEKHA7 RNF123 TESK1 WASH7P TMEM150C CDK18 RCAN1 CHKB-CPT1B TTC39B PPFIA1 LIMK2 ANXA9 RBM6 FZR1 LOC284837 TRIM46 PCSK4 PYROXD2 PLEKHH1
ESPL1 TMEM40 PCDH1 AP2A2 TAF5L POM121C RAB43 SLC33A2 JTB RANBP17 SIX1 ECH1 MAP4K3 SLC22A5 JUP PEX19 PPIP5K1 CHKA DUSP8 MUC3A KLHL11 KDM2A ZNF554 MAPK9 PDGFB
ABR LOC374443 ACER3 TIMM10B PHLDA3 PROSER3 KIF16B DESI2 OSR2 SERTAD3 SERF2 PGAP3 FAM161B MAU2 ZNF252P SRPK3 CBX7 NDOR1 SEMA3F-AS1 DNALI1 CELF5 TENT5C DEDD KIAA1217 PROX2
ZMYND10 TRPC4AP RNF169 DIDO1 SYNGR2 MUC6 UPF1 SBDSP1 SEC62 RAB29 ENDOV ECT2L LOC100130987 SLC25A16 HSPA1A ATRIP LIPH YTHDF3 TAF4 CBFA2T2 ELAPOR1 TRIM17 UEVLD RAB36 PRRC1
RAD54L2 VPS37D IQCN POMGNT2 EDEM3 CHD4 PRICKLE2 USP6NL CDKL5 CD164 SLC22A23 BMAL1 PKN3 ALG8 MEF2D ASCC2 B4GALNT4 ACE MIR1282 ARFGAP2 ASIC1 TMEM8B PGCKA1 NEURL1B ABHD16B
NDUFS8 IFT122 EGFL7 ACOX1 SLC12A5 ZNF619 PPP1CA CHDH PPP1R3B RAB4A LMF2 ZHX2 UVRAG FRS2 KCNE2 RAPGEF5 CD151 ZDHHC1 LINC00999 MYLIP EPAS1 NOTCH1 HMG20B CES3 CPT1B
PHOSPHO2 GGCT CDAN1 SYCP2 TSSK2 RALGAPA1 FEM1C ETNK2 ENPP1 LOC389831 CHMP4B MRPS26 CSNK1D SLC25A20 GOLM1 METTL25B DHCR7 SLC19A2 SGSH TMEM150A KRABD3 PPIL2 AKAP8L LPIN3 CTBP2
HK1 RAB20 CLEC2D RNF207 TSPAN15 GLB1 ZMYND19 MLLT6 C9orf152 PLEKHG3 AJM1 ABCC5 PPP6R2 PDXK RNF141 SYTL1 MAP3K8 PEX11B CD9 LYPD3 FBXW5 IGSF8 RPS6KL1 SP2 TBC1D10A
LMBR1 SLC61A1 IFT27 TM7SF2 TAB2 USP20 CISH URAHP NCOA2 AP3S2 TMEM254-AS1 PABPC1L SHC4 ERBB3 PPP6C SPACA6 VAMP4 CIB2 GATAD2B EXD3 SLC35H1 ZNF707 ATP7B CSNK1A1 RAPH1
H2BC8 BAIAP3 MZF1 LOC100131132 ENTREP3 GNAS ACADSB DYNC2I2 TMEM9B WNK2 STAU1 VPS16 FDFT1 STIMATE-MUSTN1 HHAT ABCA12 MISP LMTK2 LTB4R2 FAM86C1P ADGRG1 SELENOO TM9SF1 YTHDF1 ADAM15
MVB12B PTPN13 MPZL1 TMEM63B DDRGK1 FBXO3 D2HGDH SERINC5 MINDY1 ZXDC GLUL KCTD15 BHLHE41 LIMD1 SIRT3 MIR647 TTC8 CRYBG2 TOR3A NUDT4B UBE3B NHERF1 SLC24A1 OBSL1 PEX13
GPR157 ABCB8 UCK1 CCDC92 H2BC20P PPM1L CRAMP1 TMPRSS6 GSE1 GNA11 TPRN SEPTIN8 MIER2 PIK3R3 FBRS MIR4667 NDST2 INAVA ZNF767P INTS15 EMID1 LFNG NEK4 ZNF433 PARD6A
NET1 NTPCR SEC24D HSPA2 ADNP FBXL14 MIR4742 CDC42EP4 SLC25A23 ZFX EPB41L4A PHF2 ATAD3C RBM5 ARAF DPH7 SIX4 HSPA1B SDSL TEDC1 CYB561D2 SLC35E1 RNF24 TACC2 SYT7
OSBPL2 ZNF678 IVD CLCN2 LOC150776 LMTK3 ARPC5L LARGE1 CRTC3 C20orf204 SPG11 ENSA DHX30 EPHB3 TRAPPC5 INF2 LTC4S TMCC1 ABCA2 ZDHHC12 SPPL2B EGLN3 BNIPL SPRN CASP2
MCUB FADD VAPB VAMP1 MPND STAP2 USP30 CIPC BBLN DENND1A SENP7

Low expression (370):
MEN1, TXNRD1, ZCCHC17, H3C10, RPF1, CRIPT, ZPR1, GTF2B, PSMB2, SARS1, SGTB, MROH7-TTC4, TRNAU1AP, YARS1, TTC4, UTP11, POLR2G, YBX1, MRPS5, TUT1, NIFK-AS1, GNL2, SPAG17, AP4B1, TTC9C,
PLEKHM3, MRPL2, NUDCD2, AP4B1-AS1, FAU, MED17, ODC1, C1orf50, EEF1G, WDR74, MED31, SVBP, SNRNP40, FASTKD1, PTGDR2, H2AC13, EIF2B3, ZZZ3, SF3A3, PLEKHA3, ZBED11, HMGN4, LYRM4, CZIB, PPIH,
TPRKB, RBM7, SDHAF2, LOC100506713, MTIF2, MAPK8, PSMA5, RTN3, RPF2, CEBPZ, TRMT112, SELENOF, MDS2, BCAS2, LOXL3, DUSP11, ACAD11, LOC100132215, MIR611, MRTO4, MRPL50, LYAR, AGO3, EIF3I, EBNA1BP2,
WDR75, SF3B6, SIRAL1, COQ10A, SNIP1, SPDYA, UBXN1, EXTL2, RNU2-1, MITD1, SDHB, GNAI3, MRPS15, TMEM258, PRDX5, KLHL2, MAGOH, UBA5, WDR12, PUS3, CBX3P2, MIR3917, ELP5, SDHD, ZBTB3,
CERK, WDR3, TARS1, DNAJC8, LOC100506083, LCK, SNORD30, LIPT1, SSB, DDX10, WDR43, AP3S1, GANAB, MRPL37, ERI3, RAB30-DT, TMEM39B, PDCL3, YRDC, PTPN2, PTOV1-AS1, GRPEL1, IFI35, RPL5, ZNF232,
TRIM54, DNAJB4, SMIM12, ESRRA, SNORA18, RPP40, GADD45A, PTBP2, DERL2, RWDD3, TRMT61B, FKBP1B, COX7A2L, SNORA40, WARS2, TMEM223, MICOS10-NBL1, NDUFAF7, KTI12, CTDNEP1, NDUFV2, UROD, LOX, LINC02693, POLR1E,
INIP, LOC100507634, CCDC86, TCEAL9, TXNL4B, TMEM126B, BCL10, INO80C, SNORA8, BTN3A2, MRPL48, GTF3C6, CKMT2-AS1, ARL2-SNX15, POLR3G, TXNDC12, RNU2-2, PIK3CD, SSRP1, SNHG3, BATF3, HSPBAP1, ADAT2, ZRANB2, DRG2,
RNF145, MCF2L2, PTRHD1, TAF1D, TMEM69, CCDC90B, SNORD22, BICD1, BUD13, TIMCC, NIFK, TMSB10, IL12RB2, ANAPC13, TMEM200B, RSL1D1, PIH1D2, PIGL, HIKESHI, TSLIG3B, STX18, CLDND1, SEH1L, MED18, CATSPERH,
KDM1A, PHTF1, SNRNP27, BACH1, CLP1, CHEK1, TM2D1, CEBPZOS, KIAA2013, RRAGC, MED8, RBBP8, DDX19B, TMX2, SYF2, RASGRF2, TANGO6, RPS25, TRAPPC3, FAM87B, LOC100506282, NOC2L, MRPS18C, NDC80, PIGK,
EHBP1, SNHG1, MIR632, SNORD26, ATP5PB, DGUOK, SPATA9, LOC100507577, PAPOLG, BYSL, ECHDC1, MIR497HG, SOCS2, PCGF1, PAK1IP1, SNX15, TEX28, CFAP70, FADS3, NUDC, UBE4B, BAG2, DCLRE1B, PGM5P2, FKBP2,
GPN1, RPL39, PRPF38A, ADD3, PACRGL, MDH1, PRPSAP2, COPS3, METTL16, CELF6, SLC16A1-AS1, RPUSD4, LRP4-AS1, JMJD1C-AS1, LYN, ADD3-AS1, SMIM20, RNASEK-C17orf49, MIR3682, PARP4, MTURN, SZRD1, C1orf52, SLC16A1, RPL24,
LOC646626, CRYBG3, NSUN5P2, MXI1, TMEM126A, NPM1, PEF1, FANCL, KBTBD3, PPP1R14B, DOK1, EED, ITGB3BP, SNORA73B, SERBP1, PFDN6, ZBTB49, KARS1, CORT, FUBP1, RPS2, EIF4A1, TMEM14B, TIMM8A, DR1,
ADH5, CCDC138, SIAH1, SUPT3H, HELB, MRPL20, LOC727896, ADPRS, MIR3605, BLOC1S4, TSLIG2, SNRPD1, ZNF691, SPEN-AS1, BCYRN1, NHEJ1, RHCE, ADAM17, ORC1, LOC283922, SNRPG, DHCR24, METTL21A, CASP9, DNTTIP2,
WRAP53, RPL26L1, METTL4, THYN1, RPAP2, SENP3-EIF4A1, GEMIN6, ITGAM, METTL5, ATP5MG, HADHA, FERMT3, STX8, PPIL4, PSMD14, TOMM5, MIMS1, ZCCHC4, CAPZA1, FBXO10, STX5, EPC2, ABRAXAS1, DDIAS, CTPS1,
CHMP1B, COA7, TWF2, ALMS1, STIP1, TAF12, TMEM35B, BACC1, ST3GAL2, MKNK1-AS1, BTN3A3, DCUN1D5, ARMC5, FUNDC2, LILRB3, RPL11, HCLS1, PRPF4, LOC644762, GSTP1
